GO term: histone reader activity
Species: Danio rerio
Database: Gene Ontology annotations
Description: A chromatin adaptor activity that brings together a protein and a specific form of histone, either modified by a post-translational modification, or the unmodified form. Histone readers have roles in many processes, including in centromere function or in modulating the accessibility of cis-regulatory regions to the transcription machinery.
Identifier: GO:0140566
Synonyms: histone reader
Parent terms: is a chromatin-protein adaptor activity
Child terms with annotated genes: ubiquitin-modified histone reader activity (2); histone H3 reader activity (17); histone H4 reader activity (2)
Aspect: molecular function
Evidence codes: IBA biological aspect of ancestor; IDA direct assay; ISS sequence or structural similarity

Genes annotated directly (4):
- brd9 (bromodomain containing 9): enables, ISS; IBA
- chd1l (chromodomain helicase DNA binding protein 1 like): enables, ISS
- phf14 (PHD finger protein 14): enables, IDA PMID:34365506; IBA
- tonsl (tonsoku-like, DNA repair protein): enables, ISS

Genes annotated directly: enables, IBA (11):
brd1b brd3a brd4 brd7 brpf3a brpf3b jade1 jade2 jade3 mdc1 mllt10

Further genes annotated to more specific terms (20):
cdyl, uhrf1, phf2, phf8, spina, zgc:152774, prkcbp1l, setdb1b, dnajc2, hdgfl2, zmynd11, rag2, zmynd8, setdb1a, uimc1, kdm6bb, lrwd1, tdrd3, tp53bp1, suv39h1a
